Organism: Homo sapiens
Source: Harmonizome dataset CTD Gene-Chemical Interactions
Set type: chemical
Association: gene-chemical associations by manual literature curation
Measurement: association by literature curation

Genes (84):
- ACTA2 (actin alpha 2, smooth muscle)
- AGT (angiotensinogen)
- AKT1 (AKT serine/threonine kinase 1)
- ALB (albumin)
- APP (amyloid beta precursor protein)
- AR (androgen receptor)
- BAK1 (BCL2 antagonist/killer 1)
- BAX (BCL2 associated X, apoptosis regulator)
- BCL2 (BCL2 apoptosis regulator)
- BCL2L1 (BCL2 like 1)
- BDNF (brain derived neurotrophic factor)
- BIRC5 (baculoviral IAP repeat containing 5)
- CASP3 (caspase 3)
- CASP7 (caspase 7)
- CASP9 (caspase 9)
- CCL2 (C-C motif chemokine ligand 2)
- CCL4 (C-C motif chemokine ligand 4)
- CCND1 (cyclin D1)
- CCNE1 (cyclin E1)
- CD14 (CD14 molecule)
- CDK2 (cyclin dependent kinase 2)
- CDK4 (cyclin dependent kinase 4)
- CDKN1A (cyclin dependent kinase inhibitor 1A)
- CDKN1B (cyclin dependent kinase inhibitor 1B)
- CEBPB (CCAAT enhancer binding protein beta)
- CHUK (component of inhibitor of nuclear factor kappa B kinase complex)
- CP (ceruloplasmin)
- CXCL2 (C-X-C motif chemokine ligand 2)
- CXCL8 (C-X-C motif chemokine ligand 8)
- CYCS (cytochrome c, somatic)
- CYP1A1 (cytochrome P450 family 1 subfamily A member 1)
- DDIT3 (DNA damage inducible transcript 3)
- EGF (epidermal growth factor)
- EGFR (epidermal growth factor receptor)
- ERBB4 (erb-b2 receptor tyrosine kinase 4)
- F3 (coagulation factor III, tissue factor)
- FN1 (fibronectin 1)
- FOS (Fos proto-oncogene, AP-1 transcription factor subunit)
- GPER1 (G protein-coupled estrogen receptor 1)
- GSK3B (glycogen synthase kinase 3 beta)
- HMOX1 (heme oxygenase 1)
- HSD11B2 (hydroxysteroid 11-beta dehydrogenase 2)
- HSP90B1 (heat shock protein 90 beta family member 1)
- HSPA5 (heat shock protein family A (Hsp70) member 5)
- ICAM1 (intercellular adhesion molecule 1)
- IFNG (interferon gamma)
- IL12B (interleukin 12B)
- IL17A (interleukin 17A)
- IL18 (interleukin 18)
- IL1B (interleukin 1 beta)
- IL2 (interleukin 2)
- IL6 (interleukin 6)
- IRF1 (interferon regulatory factor 1)
- JUN (Jun proto-oncogene, AP-1 transcription factor subunit)
- LCMT2 (leucine carboxyl methyltransferase 2)
- MAP2K4 (mitogen-activated protein kinase kinase 4)
- MAPK1 (mitogen-activated protein kinase 1)
- MAPK3 (mitogen-activated protein kinase 3)
- MAPK8 (mitogen-activated protein kinase 8)
- MAPK9 (mitogen-activated protein kinase 9)
- MAPT (microtubule associated protein tau)
- MMP9 (matrix metallopeptidase 9)
- MPO (myeloperoxidase)
- MYH1 (myosin heavy chain 1)
- NFKB1 (nuclear factor kappa B subunit 1)
- NFKBIA (NFKB inhibitor alpha)
- NGF (nerve growth factor)
- NGFR (nerve growth factor receptor)
- NOS2 (nitric oxide synthase 2)
- PAX8 (paired box 8)
- PLA2G1B (phospholipase A2 group IB)
- PTGS2 (prostaglandin-endoperoxide synthase 2)
- REL (REL proto-oncogene, NF-kB subunit)
- RELA (RELA proto-oncogene, NF-kB subunit)
- RELB (RELB proto-oncogene, NF-kB subunit)
- SLC1A2 (solute carrier family 1 member 2)
- SLC1A3 (solute carrier family 1 member 3)
- SOD2 (superoxide dismutase 2)
- TGFB1 (transforming growth factor beta 1)
- TIMP2 (TIMP metallopeptidase inhibitor 2)
- TNF (tumor necrosis factor)
- TP53 (tumor protein p53)
- TSHB (thyroid stimulating hormone subunit beta)
- VCAM1 (vascular cell adhesion molecule 1)

Gene list: pyrrolidine dithiocarbamic acid
Link: http://ctdbase.org/detail.go?type=chem&acc=C020972
